rno-miR-421-5p
Rattus norvegicus, miRDB v6.0

Method: targets predicted by MirTarget, scored from 50 to 100; a score above 80 is most likely real

Predicted targets, score 80 to 90 (13):
- Creb3l2 (cAMP responsive element binding protein 3-like 2)
- Def8 (differentially expressed in FDCP 8 homolog)
- Dock9 (dedicator of cytokinesis 9)
- Galnt14 (polypeptide N-acetylgalactosaminyltransferase 14)
- Jpt2 (Jupiter microtubule associated homolog 2)
- Kbtbd8 (kelch repeat and BTB domain containing 8)
- Krcc1 (lysine-rich coiled-coil 1)
- Mier3 (MIER family member 3)
- Mtmr14 (myotubularin related protein 14)
- Plscr2 (phospholipid scramblase 2)
- Pogk (pogo transposable element derived with KRAB domain)
- Sec22a (SEC22 homolog A, vesicle trafficking protein)
- Srsf3 (serine and arginine rich splicing factor 3)

Predicted targets, score 90 to 100 (5):
Adamtsl3 Akna Dtwd1 Ripk1 Zic2
